Organism: Mus musculus
Source: Gene Ontology annotations
Aspect: biological process
Evidence codes: IDA direct assay; IEA electronic annotation; ISO sequence orthology

Genes annotated directly (2):
- Acod1 (aconitate decarboxylase 1): involved in, IDA PMID:23609450; IEA; ISO
- Tnfaip3 (tumor necrosis factor, alpha-induced protein 3): involved in, IEA; ISO

GO term: tolerance induction to lipopolysaccharide
Tolerance induction directed at lipopolysaccharide antigens.
Identifier: GO:0072573
Synonyms: tolerance induction to LPS
Parent terms: is a tolerance induction; is a negative regulation of lipopolysaccharide-mediated signaling pathway; part of cellular response to lipopolysaccharide
